establishment of T cell polarity
Canis lupus familiaris, Gene Ontology annotations

The directed orientation of T cell signaling molecules and associated membrane rafts towards a chemokine gradient or a contact point with antigen presenting cell.

Identifier: GO:0001768
Synonyms: establishment of T lymphocyte polarity; establishment of T-cell polarity; establishment of T-lymphocyte polarity; T cell polarization; T lymphocyte polarization; T-cell polarization
Parent terms: is a establishment of lymphocyte polarity; part of T cell activation
Aspect: biological process
Evidence codes: IEA electronic annotation

Genes annotated directly: involved in, IEA (4):
- CCL19 (C-C motif chemokine ligand 19)
- CCL21 (C-C motif chemokine ligand 21)
- CRTAM (cytotoxic and regulatory T cell molecule)
- TRAF3IP2 (TRAF3 interacting protein 2)
